Artery - Aorta Female 40-49
Homo sapiens, Enrichr library GTEx Tissues V8 2023

Set type: genes expressed above or below average in a tissue or tissue sample
Resource: https://gtexportal.org/home/

Up-regulated or higher (100):
MYH10 NPR1 COL14A1 PCDH7 THSD7B KCNK17 SCUBE3 ELN MEGF6 MGP PRRX2 PRDM6 CDH13 ITGA11 SNX18 PLD5 ADAMTSL3 HMCN1 LIMS4 MRAP2 GDF7 PKD2 ITGA10 EFEMP1 TNFRSF11B
COL21A1 LDOC1 VCAN PTGIS LTBP2 FBLIM1 C1QTNF2 ADRA1D CPXM2 ACAN STAC ITGB5 ANO1 SMOC2 ZNF385D NOX4 PLS3 STK38L IGFBP2 LOXL1 PTGIR FRZB CRISPLD1 BGN TBXA2R
KANK1 FOXC2 MFGE8 OGN KCNK15 FILIP1L SUSD5 SOST CD151 PRKG1 GAS6 PDGFD ANTXR1 PRDM16 OMD WWP2 LTBP1 PID1 NXPH3 PMEPA1 MYO1D FOXC1 FBLN5 LGR6 MAN2B2
PCDHB11 CNTN4 SOD3 COL8A2 OSR1 THRB ADRA1B IGFBP7 LTBP3 SULF1 HAPLN3 GABRR1 C1QTNF8 TMEM47 AEBP1 THBS2 MYH9 ITGA8 FGL2 TPH1 ASPN EXT1 FMOD ST6GAL2 PXDC1
